Structure: ABplapppapp
Species: Caenorhabditis elegans
Database: Alliance of Genome Resources curated wild-type expression
Description: embryonic cell
Identifier: WBbt:0005970
Parent terms: is a embryonic cell

Genes expressed here (5):
- egl-18 (Putative transcription factor egl-18): (Nematoda Life Stage, in situ reporter) PMID:11532911
- elt-6 (Transcription factor elt-6): (Nematoda Life Stage, in situ reporter) PMID:11532911
- hlh-14 (Helix-loop-helix protein 14): (Nematoda Life Stage, in situ reporter) PMID:14627726
- hlh-3 (Helix-loop-helix protein 3): (80 min post first-cleavage Ce, expression assay) PMID:29553368
- ten-1 (EGF-like domain-containing protein;Teneurin-1;Tox-GHH domain-containing protein): (Nematoda Life Stage, in situ reporter) PMID:15936327
